Renal Glomerulus Atrophy MP:0011363
Mus musculus, Enrichr library MGI Mammalian Phenotype Level 4 2024

Set type: genes associated with a phenotype
Resource: http://www.informatics.jax.org/

Genes (9):
- G6pc1 (glucose-6-phosphatase catalytic subunit 1)
- Mxi1 (MAX interactor 1, dimerization protein)
- Wwtr1 (WW domain containing transcription regulator 1)
- Sall1 (spalt like transcription factor 1)
- Glis2 (GLIS family zinc finger 2)
- REN
- Tcf21 (transcription factor 21)
- Uox (urate oxidase)
- Pja2 (praja ring finger ubiquitin ligase 2)
